# Endothelial cell, Breast, Breast Cancer

Organism: Homo sapiens
Source: CellMarker 2.0
Tissue: Breast
Condition: Breast Cancer

Marker genes (10):
- CD34 (CD34 molecule): experiment (PMID 34493872)
- CDH5 (cadherin 5): experiment (PMID 31623682)
- CLEC14A (C-type lectin domain containing 14A): experiment (PMID 31623682)
- EMCN (endomucin): experiment (PMID 31623682)
- IL3RA (interleukin 3 receptor subunit alpha): experiment (PMID 31623682, 34611125)
- MCAM (melanoma cell adhesion molecule): experiment (PMID 34611125)
- PECAM1 (platelet and endothelial cell adhesion molecule 1): reported as CD31; experiment (PMID 31623682, 31964880, 33727227, 33906694, 34493872, 34611125, 34675206)
- SERPINH1 (serpin family H member 1): experiment (PMID 31623682)
- VIM (vimentin): experiment (PMID 31623682)
- VWF (von Willebrand factor): experiment (PMID 31623682, 34493872, 34611125)

Cell Ontology: CL:0000115
Papers: Dissociation of solid tumor tissues with cold active protease for single-cell RNA-seq minimizes conserved collagenase-associated stress responses. Genome biology 2019 (PMID 31623682) | Cancer-associated fibroblast heterogeneity in axillary lymph nodes drives metastases in breast cancer through complementary mechanisms. Nature communications 2020 (PMID 31964880) | Single-Cell RNA Sequencing Reveals the Cellular Origin and Evolution of Breast Cancer in BRCA1 Mutation Carriers. Cancer research 2021 (PMID 33727227) | Comprehensive description of the current breast cancer microenvironment advancements via single-cell analysis. Journal of experimental & clinical cancer research : CR 2021 (PMID 33906694) | A single-cell and spatially resolved atlas of human breast cancers. Nature genetics 2021 (PMID 34493872) | Single-cell RNA sequencing reveals cell heterogeneity and transcriptome profile of breast cancer lymph node metastasis. Oncogenesis 2021 (PMID 34611125) | Single-cell transcriptomics reveal the heterogeneity and dynamic of cancer stem-like cells during breast tumor progression. Cell death & disease 2021 (PMID 34675206)
